TG(24:1(15Z)/20:3(5Z,8Z,11Z)/22:5(4Z,7Z,10Z,13Z,16Z))
Homo sapiens, Harmonizome dataset HMDB Metabolites of Enzymes

Link: http://www.hmdb.ca/metabolites/HMDB52117
Set type: metabolite
Association: protein-metabolite associations by manual literature curation
Measurement: association by literature curation

Genes (34):
- CETP (cholesteryl ester transfer protein)
- DGAT1 (diacylglycerol O-acyltransferase 1)
- CEL (carboxyl ester lipase)
- MOGAT2 (monoacylglycerol O-acyltransferase 2)
- PNLIPRP2 (pancreatic lipase related protein 2 (gene/pseudogene))
- APOA1 (apolipoprotein A1)
- MGLL (monoglyceride lipase)
- LPL (lipoprotein lipase)
- LIPF (lipase F, gastric type)
- LIPG (lipase G, endothelial type)
- APOC3 (apolipoprotein C3)
- MOGAT1 (monoacylglycerol O-acyltransferase 1)
- APOB (apolipoprotein B)
- LIPE (lipase E, hormone sensitive type)
- CD36 (CD36 molecule (CD36 blood group))
- CPT2 (carnitine palmitoyltransferase 2)
- SLC27A1 (solute carrier family 27 member 1)
- PNLIPRP1 (pancreatic lipase related protein 1)
- APOE (apolipoprotein E)
- MTTP (microsomal triglyceride transfer protein)
- PNPLA3 (patatin like domain 3, 1-acylglycerol-3-phosphate O-acyltransferase)
- PNLIP (pancreatic lipase)
- PNPLA4 (patatin like domain 4, phospholipase and triacylglycerol lipase)
- APOA4 (apolipoprotein A4)
- PLB1 (phospholipase B1)
- P4HB (prolyl 4-hydroxylase subunit beta)
- MOGAT3 (monoacylglycerol O-acyltransferase 3)
- LIPA (lipase A, lysosomal acid type)
- APOA5 (apolipoprotein A5)
- CPT1A (carnitine palmitoyltransferase 1A)
- DGAT2 (diacylglycerol O-acyltransferase 2)
- LIPC (lipase C, hepatic type)
- CES1 (carboxylesterase 1)
- CPT1B (carnitine palmitoyltransferase 1B)
